PMC10293251-41408 2023 876 MOESM1 ESM.docx-2-ALK ALK
Homo sapiens, Enrichr library Rummagene kinases

Study: PMC10293251
Set type: gene sets mined from supplementary tables of open-access papers
Resource: https://rummagene.com/

Genes (33):
ATIC, BCL9, CBFA2T3, CDX2, CNTRL, DDIT3, ELL, ETS1, FEV, FOXO3, GPHN, HOXA11, HSP90AA1, HSP90AA4P, IRF4, KIF5B, MAF, MLLT10, MUC1, NDRG1, NSD1, OMD, PCSK7, PICALM, PRRX1,
RARA, RUNX1, SH3GL1, STAT6, TCL1A, TLX3, TRIP11, ZMYM2
